vacuole
Drosophila melanogaster, Gene Ontology annotations

A closed structure, found only in eukaryotic cells, that is completely surrounded by unit membrane and contains liquid material. Cells contain one or several vacuoles, that may have different functions from each other. Vacuoles have a diverse array of functions. They can act as a storage organelle for nutrients or waste products, as a degradative compartment, as a cost-effective way of increasing cell size, and as a homeostatic regulator controlling both turgor pressure and pH of the cytosol.

Identifier: GO:0005773
Parent terms: is a intracellular membrane-bounded organelle; part of cytoplasm
Child terms with annotated genes: lytic vacuole (177); vacuolar membrane (143); vacuolar lumen (2); autophagosome (42)
Aspect: cellular component
Evidence codes: IBA biological aspect of ancestor; IDA direct assay; IEA electronic annotation

Genes annotated directly (4):
- CG41099 (uncharacterized protein): located in, IDA PMID:23921440
- Atg17 (Autophagy-related 17): located in, IEA
- Cln7 (Cln7): located in, IEA
- Cln3 (Cln3): located in, IEA

Genes annotated directly: is active in, IBA (12):
CG6337, CtsF, CtsK1, CtsK2, CtsL1, CtsL2, CtsL3, CtsL4, l(3)72Dp, l(3)72Dr, Naglu, Swim

Further genes annotated to more specific terms (244):
CG4025, Vps39, Vha68-3, CG42565, tty, Blos2, mio, Rab3-GAP, CG13559, psidin, CG10104, Idua, CG2611, Atg8b, VhaM9.7-d, FIG4, VhaAC39-1, CG6508, CG13511, CG5149, ATP6AP2, CG14969, asrij, Vps15, LManII,
LManI, Lamp1, Atg12, Vha26, LManVI, CG5863, Lamtor1, Epg5, Wwox, Atg5, CREG, Syx17, BORCS7, Vha100-4, CG12194, Ctns, nopo, CG11269, Hmt-1, CG13510, CG31926, spin, CG7997, CG14671, CG31661,
Sap-r, Rab39, CG3376, Rilpl, comm, Rab23, CG42566, Rab7, path, RagA-B, CG15117, Vamp7, Ect3, mv, CG32280, N, CG8460, CG30273, Vha100-1, CG15533, ref(2)P, Vha100-5, Glys, CG31928, CG10681,
Vha16-2, Vps16B, BORCS6, RNASEK, CG13516, CG10474, VhaAC45, Arl8, bchs, cathD, Atg13, Vha16-5, Nprl2, Atg8a, Rack1, CG18278, CG7523, MFS9, Trpml, Pgcl, Vha100-3, VhaAC39-2, CG13442, Nprl3, LManV,
Vha44, pHCl-2, Arf1, Syt7, Lamtor5, CG2493, beta-Man, Tsp42Ej, Sk2, MRP, CG30196, Snapin, Rab2, CG4372, ClC-b, CG14435, acs, Vha16-3, CG32079, CG12012, Tmem63, VhaM9.7-b, Sec13, emp, Svip,
RagC-D, Recs1, Lrrk, polyph, Wdr24, CG6707, lva, CtsB, CG1827, dsb, CG4080, VhaPPA1-2, lt, stac, wcy, LManIII, Ids, Vha55, CG33128, Vha68-1, Atg18a, BHD, Atg3, Tango5, Vha68-2,
Iml1, dor, Rab30, Vps16A, lqf, Sgsh, CG17283, Bace, zda, Nup44A, HPS4, Atg16, Hgsnat, CG3526, CG42638, CG13784, Atg9, Vha16-1, Lamtor2, CG4991, CG8155, Gba1b, Pld3, cer, CG12645,
Uvrag, BORCS5, Ppt1, Rab9, Ppt2, CG32590, Vps13D, Rab32, CG1161, Vha100-2, Rab6, sw, Wdr59, Vps11, Synj, CG17134, CG30269, Vha16-4, LManIV, CG14767, Syx16, CG4250, Vps33B, CG7888, Hexo1,
Gal, CG1265, Sting, Rab11, Vha14-1, TBC1d7, mrva, CG32225, fab1, Rab18, CG5731, CG15534, VhaPPA1-1, CG32081, VhaSFD, VhaM9.7-c, Ykt6, Vha36-1, betaGlu, CG8785, VhaM9.7-a, Atg14, TP53INP, Npc1a, cd,
RNaseX25, CG5608, CG10413, Lamtor4, ema, car, CG5860, Blos1, CG9592, Aduk, Lamtor3, Pi3K59F, CG16700, Vha13, CG43693, TER94, CG13384, Syx1A, Atg1
